Relations of Homo sapiens PIK3CG in MSigDB transcription factor motif sets, through Pathway Commons

PIK3CG has its expression controlled by ELF2; ETS1; ETS2; FOXF2; FOXO4; GABPA; GABPB2; HOXA9; LEF1; MAF; MEIS1; MYB; NR1H4; PITX2; POU3F2; REPIN1; SMAD1; SPI1; SRY; TCF3; ZEB1.